mRNA cleavage and polyadenylation specificity factor complex
Homo sapiens, Gene Ontology annotations

A multisubunit complex that binds to the canonical AAUAAA hexamer and to U-rich upstream sequence elements on the pre-mRNA, thereby stimulating the otherwise weakly active and nonspecific polymerase to elongate efficiently RNAs containing a poly(A) signal.

Identifier: GO:0005847
Parent terms: is a mRNA cleavage factor complex
Aspect: cellular component
Evidence codes: IBA biological aspect of ancestor; IDA direct assay; IEA electronic annotation

Genes annotated directly (14):
- CSNK1A1 (casein kinase 1 alpha 1): colocalizes with, IDA PMID:18305108
- CPSF7 (cleavage and polyadenylation specific factor 7): part of, IDA PMID:23187700; IBA
- WDR33 (WD repeat domain 33): part of, IDA PMID:35177536; IBA
- CPSF4 (cleavage and polyadenylation specific factor 4): part of, IDA PMID:21102410; IDA PMID:35177536; IBA
- ZC3H3 (zinc finger CCCH-type containing 3): part of, IEA
- SYMPK (symplekin scaffold protein): part of, IDA PMID:35177536; IBA
- TUT1 (terminal uridylyl transferase 1, U6 snRNA-specific): colocalizes with, IDA PMID:18305108 | part of, IDA PMID:21102410
- CPSF1 (cleavage and polyadenylation specific factor 1): part of, IDA PMID:21102410; IDA PMID:35177536; IDA PMID:7590244; IBA
- CPSF2 (cleavage and polyadenylation specific factor 2): part of, IDA PMID:18305108; IDA PMID:21102410; IDA PMID:35177536; IEA; 1 more
- NUDT21 (nudix hydrolase 21): part of, IDA PMID:23187700
- FIP1L1 (factor interacting with PAPOLA and CPSF1): part of, IDA PMID:35177536; IBA
- CPSF6 (cleavage and polyadenylation specific factor 6): part of, IDA PMID:23187700; IBA
- CSTF2 (cleavage stimulation factor subunit 2): part of, IDA PMID:18305108; IDA PMID:21102410; IBA
- CPSF3 (cleavage and polyadenylation specific factor 3): part of, IDA PMID:18305108; IDA PMID:21102410; IDA PMID:35177536; IDA PMID:8929409; 2 more

Genes annotated directly: part of, IBA (9):
- SSU72L3 (SSU72 like 3)
- SSU72L6 (SSU72 like 6)
- SSU72L4 (SSU72 like 4)
- SSU72L1 (SSU72 like 1)
- SSU72L2 (SSU72 like 2)
- CPSF4L (cleavage and polyadenylation specific factor 4 like)
- CSTF2T (cleavage stimulation factor subunit 2 tau variant)
- SSU72L5 (SSU72 like 5)
- SSU72 (SSU72 homolog, RNA polymerase II CTD phosphatase)
